latent autoimmune diabetes in adults
Rattus norvegicus, Alliance of Genome Resources disease annotations

A type 1 diabetes mellitus that is characterized by a less intensive autoimmune process, highly variable β-cell destruction, different degrees of insulin resistance and heterogeneous titre and pattern of islet autoantibody, sharing features with both type 1 and type 2 diabetes mellitus.

Identifier: DOID:0080846
Synonyms: diabetes mellitus type 1.5; LADA; LADA, latent autoimmune diabetes in adults; latent autoimmune diabetes of adults; type 1.5 diabetes
Parent terms: is a type 1 diabetes mellitus
Evidence codes: IEA electronic annotation

Associated genes (1):
- Ctla4 (cytotoxic T-lymphocyte-associated protein 4): implicated via orthology, IEA based on CTLA4 (Hsa)
